Organism: Drosophila melanogaster
Source: FlyBase gene groups

Members (2):
- CG33791 (uncharacterized protein)
- Ogdh (Oxoglutarate dehydrogenase)

Gene group: Oxoglutarate dehydrogenases (OGDH)
Identifier: FBgg0001713
Parent terms: subgroup of Aldehyde or oxo oxidoreductases, disulfide as acceptor (OXRAOD)
